diacetylchitobiose deacetylase activity
Escherichia coli K-12, Gene Ontology annotations

Catalysis of the reaction: H2O + N,N'-diacetylchitobiose = acetate + beta-D-glucosaminyl-(1->4)-N-acetyl-D-glucosamine.

Identifier: GO:0052773
Synonyms: N,N'-diacetylchitobiose deacetylase (nonreducing end)
Parent terms: is a hydrolase activity, acting on carbon-nitrogen (but not peptide) bonds, in linear amides
Aspect: molecular function
Evidence codes: IDA direct assay

Genes annotated directly (1):
- chbG (chitooligosaccharide monodeacetylase ChbG): enables, IDA PMID:22797760
